Metabolism of water-soluble vitamins and cofactors
Homo sapiens, Harmonizome dataset Reactome Pathways 2024

Link: https://reactome.org/PathwayBrowser/#/R-HSA-196849
Set type: pathway
Association: protein-pathway associations from curated pathways
Measurement: association by literature curation

Genes (127):
AASDHPPT, ABCC1, ABCD4, ACACA, ACACB, ACP5, ALDH1L1, ALDH1L2, AMN, AOX1, BST1, BTD, CBLIF, CD320, CD38, COASY, CTRB1, CTRB2, CUBN, CYB5A, CYB5R3, CYP8B1, DCAKD, DHFR, DHFR2,
ENPP1, ENPP2, ENPP3, FASN, FLAD1, FOLR2, FPGS, GPHN, GSTO1, GSTO2, HLCS, LDLRAP1, LMBRD1, LRP2, MCCC1, MCCC2, MMAA, MMAB, MMACHC, MMADHC, MMUT, MOCOS, MOCS1, MOCS2, MOCS3,
MTHFD1, MTHFD1L, MTHFD2, MTHFD2L, MTHFR, MTHFS, MTR, MTRR, NADK, NADK2, NADSYN1, NAMPT, NAPRT, NAXD, NAXE, NFS1, NMNAT1, NMNAT2, NMNAT3, NMRK1, NMRK2, NNMT, NT5E, NUDT12, NUDT8,
PANK1, PANK2, PANK3, PANK4, PARP10, PARP14, PARP16, PARP4, PARP6, PARP8, PARP9, PC, PCCA, PCCB, PDXK, PDZD11, PNPO, PPCDC, PPCS, PRSS1, PRSS3, PTGIS, PTGS2, QPRT, RFK,
RNLS, SHMT1, SHMT2, SLC19A1, SLC19A2, SLC19A3, SLC22A13, SLC23A1, SLC23A2, SLC25A16, SLC25A19, SLC25A32, SLC25A42, SLC2A1, SLC2A3, SLC46A1, SLC52A1, SLC52A2, SLC52A3, SLC5A6, SLC5A8, TCN1, TCN2, THTPA, TPK1,
VNN1, VNN2
